PIK-75
Homo sapiens, Probes & Drugs

Targets (25):
- CCNT1 (cyclin T1): biochemical pActivity 8.86
- CDK2 (cyclin dependent kinase 2): biochemical pActivity 6.27
- CDK5 (cyclin dependent kinase 5): cellular pActivity 7.61
- CDK5R1 (cyclin dependent kinase 5 regulatory subunit 1): cellular pActivity 7.61
- CDK7 (cyclin dependent kinase 7): biochemical pActivity 8.6
- CDK9 (cyclin dependent kinase 9): biochemical pActivity 8.39
- CLK1 (CDC like kinase 1): biochemical pActivity 10.25; cellular pActivity 7.62
- CLK2 (CDC like kinase 2): cellular pActivity 8.96
- CLK3 (CDC like kinase 3): cellular pActivity 7.92
- CLK4 (CDC like kinase 4): cellular pActivity 8.16
- CSNK1E (casein kinase 1 epsilon): cellular pActivity 6.39
- DYRK1A (dual specificity tyrosine phosphorylation regulated kinase 1A): biochemical pActivity 9.1; cellular pActivity 8.2
- DYRK1B (dual specificity tyrosine phosphorylation regulated kinase 1B): cellular pActivity 8.45
- DYRK2 (dual specificity tyrosine phosphorylation regulated kinase 2): cellular pActivity 6.93
- DYRK3 (dual specificity tyrosine phosphorylation regulated kinase 3): cellular pActivity 7.98
- DYRK4 (dual specificity tyrosine phosphorylation regulated kinase 4): cellular pActivity 5.59
- FLT3 (fms related receptor tyrosine kinase 3): biochemical pActivity 8.29
- GSK3B (glycogen synthase kinase 3 beta): biochemical pActivity 8.4; cellular pActivity 7.88
- MELK (maternal embryonic leucine zipper kinase): biochemical pActivity 6.4
- PIK3C2B (phosphatidylinositol-4-phosphate 3-kinase catalytic subunit type 2 beta): cellular pActivity 7.0
- PIK3CA (phosphatidylinositol-4,5-bisphosphate 3-kinase catalytic subunit alpha): inhibitor; biochemical pActivity 8.88; cellular pActivity 9.52
- PIK3CB (phosphatidylinositol-4,5-bisphosphate 3-kinase catalytic subunit beta): inhibitor; biochemical pActivity 5.98; cellular pActivity 6.07
- PIK3CD (phosphatidylinositol-4,5-bisphosphate 3-kinase catalytic subunit delta): inhibitor; biochemical pActivity 6.29
- PIK3CG (phosphatidylinositol-4,5-bisphosphate 3-kinase catalytic subunit gamma): inhibitor; biochemical pActivity 7.26; cellular pActivity 7.4
- PRKDC (protein kinase, DNA-activated, catalytic subunit): inhibitor; biochemical pActivity 8.7
